PROGESTIN
Homo sapiens, DGIdb

Targets (11):
- APOA1 (apolipoprotein A1): NCI
- CDK4 (cyclin dependent kinase 4): NCI
- CDKN1B (cyclin dependent kinase inhibitor 1B): NCI
- CSF1R (colony stimulating factor 1 receptor): NCI
- FCGR3B (Fc gamma receptor IIIb): NCI
- G6PD (glucose-6-phosphate dehydrogenase): NCI
- KLK3 (kallikrein related peptidase 3): NCI
- NRG1 (neuregulin 1): NCI
- PGR (progesterone receptor): TdgClinicalTrial
- PIK3CG (phosphatidylinositol-4,5-bisphosphate 3-kinase catalytic subunit gamma): NCI
- STS (steroid sulfatase): NCI
